Renal cortical adenoma
Homo sapiens, Human Phenotype Ontology gene annotations

The presence of an adenoma in the cortex of the kidney.

Identifier: HP:0006735
Synonyms: Kidney cortical adenoma
Parent terms: is a Renal neoplasm

Genes with this phenotype in their diseases (1):
- CDC73 (cell division cycle 73): hyperparathyroidism 2 with jaw tumors (OMIM:145001)
